Organism: Danio rerio
Source: FishEnrichr library GO Biological Process 2018
Set type: genes annotated to a Gene Ontology biological process

Genes (37):
pdlim7, dnaaf11, smo, dnaaf1, dnaaf19, foxi1, s1pr2, eya1, atp1a1a, cul4a, dlx3b, dzip1, ndr2, ccdc40, tbx1, foxh1, smad5, mef2cb, crbn, lhx1a, pkd2, dharma, tbx16, sharpin, cemip2,
noto, chrd, shrprbck1r, nfe2, sox10, tbx5a, bmp7a, cacnb2a, tbxta, acvr1l, dlx4b, spns2

Gene set: epithelial tube morphogenesis (GO:0060562)
